Glycosaminoglycan biosynthesis - heparan sulfate / heparin
Mus musculus, miEAA, KEGG mature

microRNAs (45):
- mmu-let-7b-5p
- mmu-miR-367-3p
- mmu-miR-495-3p
- mmu-miR-363-3p
- mmu-miR-7036a-3p
- mmu-miR-669c-3p
- mmu-miR-340-5p
- mmu-miR-3572-3p
- mmu-miR-26a-5p
- mmu-miR-466q
- mmu-miR-3084-3p
- mmu-miR-3082-5p
- mmu-miR-210-5p
- mmu-miR-92a-3p
- mmu-miR-129-5p
- mmu-miR-1194
- mmu-miR-324-3p
- mmu-miR-541-5p
- mmu-miR-6934-3p
- mmu-miR-592-5p
- mmu-miR-329-3p
- mmu-miR-25-3p
- mmu-miR-3065-5p
- mmu-miR-24-3p
- mmu-miR-32-5p
- mmu-miR-669n
- mmu-miR-1192
- mmu-miR-7211-5p
- mmu-miR-467f
- mmu-miR-362-3p
- mmu-miR-466f-3p
- mmu-miR-676-3p
- mmu-miR-92b-3p
- mmu-miR-9-5p
- mmu-miR-223-3p
- mmu-miR-434-3p
- mmu-miR-1896
- mmu-miR-19b-3p
- mmu-miR-30e-5p
- mmu-miR-7b-5p
- mmu-miR-7052-3p
- mmu-miR-297a-5p
- mmu-miR-15a-5p
- mmu-miR-6380
- mmu-miR-17-5p
